Organism: Mus musculus
Source: TFLink, small- and large-scale evidence (part 2 of 4)

Targets, continued:
Eef1a1, Eef1akmt1, Eef1akmt2, Eef1akmt3, Eef1akmt4, Eef1b2, Eef1d, Eef1g, Eef2, Eef2k, Eef2kmt, Eefsec, Eeig1, Eeig2, Eepd1, Efcab10, Efcab11, Efcab12, Efcab14, Efcab15, Efcab7, Efcab9, Efcc1, Efemp2, Efhb,
Efhc1, Efhd1, Efhd2, Efl1, Efna4, Efna5, Efnb2, Efr3a, Eftud2, Egf, Egfl7, Egln1, Egln2, Egr1, Egr2, Egr3, Ehbp1, Ehbp1l1, Ehd1, Ehd2, Ehd4, Ehmt1, Ehmt2, Ei24, Eid1,
Eid2b, Eif1, Eif1a, Eif1ad, Eif1ax, Eif1b, Eif2a, Eif2ak2, Eif2ak3, Eif2ak4, Eif2b1, Eif2b2, Eif2b3, Eif2b4, Eif2b5, Eif2d, Eif2s1, Eif2s2, Eif2s3x, Eif2s3y, Eif3a, Eif3b, Eif3c, Eif3d, Eif3f,
Eif3g, Eif3h, Eif3i, Eif3j1, Eif3k, Eif3l, Eif3m, Eif4a1, Eif4a2, Eif4a3, Eif4b, Eif4e, Eif4e2, Eif4e3, Eif4ebp1, Eif4ebp2, Eif4enif1, Eif4g1, Eif4g2, Eif4g3, Eif4h, Eif5, Eif5a, Eif5a2, Eif5b,
Eif6, Elac1, Elac2, Elapor1, Elapor2, Elavl1, Elf1, Elf2, Elf4, Elk3, Elk4, Ell, Ell2, Ell3, Elmo1, Elmo2, Elmod2, Elmod3, Eln, Eloa, Elob, Eloc, Elof1, Elovl1, Elovl2,
Elovl4, Elovl5, Elovl6, Elovl7, Elp1, Elp2, Elp3, Elp4, Elp5, Elp6, Emb, Emc1, Emc10, Emc2, Emc3, Emc4, Emc6, Emc7, Emc8, Emd, Eme1, Eme2, Emg1, Emid1, Emilin2,
Eml1, Eml2, Eml3, Eml4, Eml5, Eml6, Emp1, Emp3, Emsy, Enah, Enc1, Endod1, Endou, Endov, Engase, Enho, Enkd1, Enkur, Eno1, Eno2, Eno4, Enoph1, Enox2, Enpp1, Enpp4,
Ensa, Enthd1, Entpd1, Entpd6, Entpd7, Entr1, Entrep3, Eny2, Eogt, Ep300, Ep400, Epas1, Epb41, Epb41l1, Epb41l2, Epb41l4a, Epb41l4b, Epc1, Epg5, Epha1, Epha2, Epha3, Epha4, Epha7, Ephb2,
Ephb3, Ephb6, Ephx3, Ephx4, Epm2a, Epm2aip1, Epn1, Epn2, Epo, Epop, Eprs1, Eps15, Eps15l1, Eps8, Eps8l1, Epsti1, Eral1, Erap1, Erbin, Erc1, Ercc1, Ercc2, Ercc3, Ercc4, Ercc5,
Ercc6, Ercc6l, Ercc6l2, Ercc8, Ereg, Erg28, Ergic1, Ergic2, Ergic3, Erh, Eri1, Eri2, Eri3, Erich1, Erich2, Erlec1, Erlin1, Erlin2, Ermp1, Ern1, Ero1a, Ero1b, Erp29, Erp44, Errfi1,
Esam, Esco1, Esco2, Esd, Esf1, Espl1, Espn, Esr1, Esrp1, Esrp2, Esrra, Esrrb, Ess2, Esyt1, Esyt2, Esyt3, Etaa1, Etf1, Etfa, Etfb, Etfbkmt, Etfdh, Etl4, Etnk1, Etnk2,
Ets1, Ets2, Etv1, Etv3, Etv4, Etv5, Etv6, Eva1b, Evi2a, Evi2b, Evi5, Evi5l, Evl, Ewsr1, Exd1, Exd2, Exo1, Exo5, Exoc1, Exoc2, Exoc3, Exoc3l, Exoc3l4, Exoc4, Exoc5,
Exoc6, Exoc6b, Exoc7, Exoc8, Exog, Exosc1, Exosc10, Exosc2, Exosc3, Exosc4, Exosc5, Exosc7, Exosc8, Exosc9, Exph5, Ext1, Ext2, Extl1, Extl2, Extl3, Eya1, Eya2, Eya3, Ezh1, Ezh2,
Ezr, F11r, F2r, F2rl2, F3, F8, F830016B08Rik, F8a, F930017D23Rik, Faah, Faap100, Faap20, Faap24, Fabp12, Fabp4, Fadd, Fads2b, Fads3, Fads6, Faf1, Faf2, Fahd2a, Faim, Fam107b, Fam110a,
Fam110b, Fam111a, Fam114a1, Fam114a2, Fam117a, Fam117b, Fam120a, Fam120b, Fam120c, Fam124a, Fam124b, Fam131a, Fam131b, Fam133b, Fam135a, Fam13b, Fam149b, Fam151b, Fam161a, Fam161b, Fam162a, Fam163b, Fam168a, Fam168b, Fam169a,
Fam169b, Fam171a1, Fam171a2, Fam171b, Fam174a, Fam174b, Fam174c, Fam178b, Fam181a, Fam184a, Fam185a, Fam187b, Fam193a, Fam193b, Fam204a, Fam20b, Fam20c, Fam216a, Fam219a, Fam220a, Fam221b, Fam222a, Fam222b, Fam227a, Fam227b,
Fam228b, Fam229b, Fam234a, Fam234b, Fam240a, Fam241a, Fam32a, Fam3a, Fam3c, Fam43a, Fam47e, Fam50b, Fam53a, Fam53b, Fam53c, Fam72a, Fam76a, Fam76b, Fam78a, Fam81a, Fam89a, Fam8a1, Fam90a1b, Fam91a1, Fam98a,
Fam98b, Fam98c, Fan1, Fanca, Fancc, Fancd2, Fance, Fancf, Fancg, Fanci, Fancl, Fancm, Fank1, Fap, Far1, Farp1, Farp2, Fars2, Farsa, Farsb, Fas, Fasl, Fasn, Fastk, Fastkd1,
Fastkd2, Fastkd3, Fastkd5, Fat4, Fau, Faxdc2, Fbf1, Fbh1, Fbl, Fbln1, Fbln5, Fbln7, Fbrsl1, Fbxl12, Fbxl13, Fbxl14, Fbxl15, Fbxl16, Fbxl17, Fbxl18, Fbxl19, Fbxl2, Fbxl20, Fbxl3, Fbxl4,
Fbxl5, Fbxl6, Fbxl8, Fbxl9, Fbxo11, Fbxo17, Fbxo2, Fbxo21, Fbxo22, Fbxo24, Fbxo25, Fbxo27, Fbxo28, Fbxo3, Fbxo30, Fbxo31, Fbxo32, Fbxo33, Fbxo34, Fbxo36, Fbxo38, Fbxo39, Fbxo4, Fbxo40, Fbxo42,
Fbxo44, Fbxo45, Fbxo46, Fbxo47, Fbxo48, Fbxo5, Fbxo6, Fbxo7, Fbxo8, Fbxo9, Fbxw10, Fbxw11, Fbxw17, Fbxw2, Fbxw4, Fbxw5, Fbxw7, Fbxw9, Fcamr, Fcer1g, Fcer2a, Fcf1, Fcgbp, Fcgr1, Fcgr2b,
Fcgr3, Fcho1, Fcho2, Fchsd1, Fchsd2, Fcmr, Fcnb, Fcor, Fcrl1, Fcrl5, Fcrlb, Fcsk, Fdft1, Fdps, Fdx1, Fdx2, Fdxacb1, Fdxr, Fech, Fem1a, Fem1b, Fem1c, Fen1, Fer, Fer1l4,
Ferry3, Fetub, Fez1, Fez2, Fezf1, Ffar2, Ffar4, Fgd2, Fgd3, Fgd4, Fgd5, Fgd6, Fgf1, Fgf11, Fgf13, Fgf18, Fgf2, Fgf20, Fgf23, Fgf9, Fgfbp1, Fgfr1, Fgfr1op2, Fgfr2, Fgfr3,
Fgfrl1, Fgg, Fggy, Fgl2, Fgr, Fh1, Fhad1, Fhip1b, Fhip2a, Fhit, Fhl2, Fhl3, Fhl4, Fhod1, Fibcd1, Fibp, Ficd, Fig4, Fignl1, Filip1l, Fimp1, Fip1l1, Fis1, Fitm2, Fiz1,
Fkbp15, Fkbp1a, Fkbp1b, Fkbp2, Fkbp3, Fkbp4, Fkbp5, Fkbp6, Fkbp8, Fkrp, Flacc1, Flad1, Flcn, Fli1, Flii, Flna, Flnb, Flnc, Flot1, Flrt3, Flt3, Flt3l, Flt4, Flvcr1, Flywch1,
Flywch2, Fmc1, Fmn1, Fmnl1, Fmnl3, Fmo2, Fmo4, Fmo5, Fmod, Fmr1, Fn1, Fn3k, Fnbp1, Fnbp1l, Fnbp4, Fndc1, Fndc11, Fndc3a, Fndc3b, Fndc4, Fndc5, Fnip1, Fnip2, Fnta, Fntb,
Focad, Fos, Fosb, Fosl1, Fosl2, Foxa1, Foxa2, Foxa3, Foxc2, Foxd2, Foxd4, Foxe1, Foxf2, Foxj1, Foxj2, Foxj3, Foxk1, Foxk2, Foxn1, Foxn2, Foxn3, Foxo1, Foxo3, Foxo4, Foxo6,
Foxp1, Foxp2, Foxp3, Foxp4, Foxred1, Foxred2, Fpgs, Fpgt, Fpr2, Fpr3, Fra10ac1, Fras1, Frat1, Frat2, Frem1, Frg1, Frg2f1, Frk, Frmd4a, Frmd4b, Frmd5, Frmd8, Frs2, Frs3, Fry,
Fryl, Frzb, Fscn1, Fshb, Fsip1, Fst, Fstl3, Ftdc2, Fth1, Fthl17f, Ftl1, Fto, Ftsj1, Ftsj3, Fubp1, Fubp3, Fuca1, Fuca2, Fundc1, Fundc2b, Fuom, Furin, Fus, Fut7, Fut8,
Fuz, Fv1, Fxn, Fxr1, Fxr2, Fxyd4, Fxyd5, Fyb1, Fyco1, Fyn, Fyttd1, Fzd2, Fzd4, Fzd5, Fzd6, Fzd7, Fzr1, G2e3, G3bp1, G3bp2, G430095P16Rik, G6pc3, G6pdx, Gaa, Gab3,
Gabarap, Gabarapl1, Gabarapl2, Gabbr1, Gabbr2, Gabpa, Gabpb1, Gabpb2, Gabra4, Gabrb1, Gabrp, Gabrr2, Gad2, Gadd45a, Gadd45b, Gadd45g, Gak, Galc, Gale, Galk1, Galk2, Galm, Galns, Galnt1, Galnt10,
Galnt11, Galnt12, Galnt2, Galnt3, Galnt4, Galnt6, Galnt7, Galnt9, Galr2, Galr3, Galt, Gamt, Gan, Ganab, Ganc, Gapdh, Gapdhs, Gapt, Gapvd1, Gar1, Garem1, Garin3, Garin5a, Garnl3, Garre1,
Gars1, Gart, Gas2, Gas2l1, Gas2l3, Gask1a, Gask1b, Gata1, Gata2, Gata3, Gata3os, Gatad1, Gatad2a, Gatad2b, Gatb, Gatc, Gatd1, Gatd3a, Gatm, Gba1, Gba2, Gbe1, Gbf1, Gbp10, Gbp11,
Gbp2, Gbp4, Gbp5, Gbp6, Gbp7, Gbp8, Gbp9, Gca, Gcat, Gcc1, Gcc2, Gcdh, Gcfc2, Gch1, Gckr, Gclc, Gclm, Gcn1, Gcnt1, Gcnt2, Gcnt4, Gcsh, Gdap2, Gde1, Gdf5,
Gdf9, Gdi1, Gdi2, Gdpd1, Gdpd4, Gdpd5, Gdpgp1, Gem, Gemin2, Gemin4, Gemin5, Gemin6, Gemin7, Gemin8, Gen1, Get1, Get3, Get4, Gfap, Gfer, Gfm1, Gfm2, Gfod1, Gfod2, Gfpt1,
Gfpt2, Gfra1, Gfra2, Gfus, Gga1, Gga2, Gga3, Ggact, Ggct, Ggh, Ggn, Ggnbp1, Ggnbp2, Ggps1, Ggt1, Ggt7, Ggta1, Gh, Ghdc, Ghitm, Ghr, Gid4, Gid8, Gigyf1, Gigyf2,
Gimap1, Gimap4, Gimap5, Gimap6, Gimap7, Gimap8, Gimap9, Gin1, Ginm1, Gins1, Gins2, Gins3, Gins4, Gipc1, Gipc2, Gipc3, Git1, Git2, Gja5, Gjc1, Gk5, Gkap1, Gla, Glb1, Glb1l,
Glb1l2, Glcci1, Glce, Gle1, Glg1, Gli1, Gli2, Gli3, Glipr1, Glipr2, Glis1, Glis2, Glmn, Glmp, Glo1, Glod4, Glp1r, Glrp1, Glrx, Glrx2, Glrx5, Gls, Gls2, Glt1d1, Glt28d2,
Glt6d2, Glt8d1, Gltp, Glul, Glycam1, Glyr1, Gm10190, Gm10267, Gm10277, Gm10300, Gm10306, Gm10382, Gm10384, Gm10392, Gm10428, Gm1043, Gm10549, Gm10604, Gm10642, Gm10643, Gm10644, Gm10645, Gm10699, Gm10715, Gm10717,
Gm10718, Gm10719, Gm10720, Gm10722, Gm10762, Gm10778, Gm10800, Gm10801, Gm10837, Gm10840, Gm10941, Gm10959, Gm10961, Gm11096, Gm11146, Gm11168, Gm11175, Gm11733, Gm12185, Gm13889, Gm14548, Gm16253, Gm17087, Gm17324, Gm17535,
Gm20390, Gm20403, Gm20422, Gm20431, Gm20441, Gm20449, Gm20458, Gm20479, Gm20489, Gm20503, Gm20517, Gm20518, Gm20521, Gm20662, Gm20695, Gm20696, Gm20708, Gm20715, Gm21738, Gm21974, Gm21981, Gm21985, Gm21992, Gm2237, Gm26566,
Gm26920, Gm26938, Gm26965, Gm27021, Gm27029, Gm27235, Gm28036, Gm28041, Gm28042, Gm28043, Gm28044, Gm28047, Gm28051, Gm28053, Gm28305, Gm28557, Gm28778, Gm29094, Gm29394, Gm29427, Gm29609, Gm2a, Gm3002, Gm3086, Gm3115,
Gm3336, Gm3625, Gm37240, Gm3727, Gm37988, Gm42674, Gm42688, Gm42715, Gm42791, Gm42878, Gm42906, Gm42957, Gm43302, Gm43552, Gm43720, Gm43738, Gm44503, Gm4707, Gm4792, Gm4847, Gm49342, Gm49486, Gm5111, Gm5113, Gm5148,
Gm5150, Gm527, Gm5444, Gm5447, Gm5464, Gm5468, Gm5475, Gm5617, Gm5901, Gm6034, Gm6569, Gm6658, Gm6899, Gm7008, Gm826, Gm8369, Gm973, Gm9776, Gm9903, Gm9936, Gm9945, Gm9949, Gm9956, Gm9958, Gmds,
Gmeb1, Gmeb2, Gmfb, Gmfg, Gmip, Gmnn, Gmppb, Gmpr2, Gmps, Gna11, Gna12, Gna13, Gna14, Gna15, Gnai2, Gnai3, Gnaq, Gnas, Gnat1, Gnat2, Gnaz, Gnb1, Gnb1l, Gnb2, Gnb4,
Gne, Gng10, Gng2, Gng4, Gng5, Gng8, Gngt2, Gnl1, Gnl2, Gnl3, Gnl3l, Gnpat, Gnpda1, Gnpda2, Gnpnat1, Gnptab, Gnptg, Gns, Golga1, Golga2, Golga3, Golga4, Golga5, Golga7, Golgb1,
Golim4, Golm1, Golm2, Golph3, Golph3l, Golt1b, Gon4l, Gon7, Gopc, Gorab, Gorasp1, Gorasp2, Gosr1, Gosr2, Got1, Got1l1, Got2, Gpa33, Gpaa1, Gpalpp1, Gpam, Gpank1, Gpat3, Gpat4, Gpatch1,
Gpatch11, Gpatch2, Gpatch2l, Gpatch3, Gpatch4, Gpatch8, Gpbar1, Gpbp1, Gpbp1l1, Gpc2, Gpc5, Gpcpd1, Gpd1l, Gpd2, Gphn, Gphr, Gpi1, Gpkow, Gpld1, Gpm6b, Gpn1, Gpn2, Gpn3, Gpr107, Gpr108,
Gpr132, Gpr137, Gpr137c, Gpr141, Gpr141b, Gpr142, Gpr146, Gpr149, Gpr153, Gpr155, Gpr156, Gpr157, Gpr162, Gpr171, Gpr174, Gpr176, Gpr18, Gpr180, Gpr183, Gpr19, Gpr3, Gpr33, Gpr34, Gpr35, Gpr37,
Gpr4, Gpr55, Gpr65, Gpr68, Gpr75, Gpr84, Gpr85, Gprasp1, Gprc5a, Gprc5b, Gprc5c, Gps1, Gps2, Gpsm1, Gpsm2, Gpt2, Gpx1, Gpx4, Gramd1a, Gramd1b, Gramd2a, Gramd2b, Gramd4, Grap, Grap2,
Grb10, Grb14, Grb2, Grcc10, Greb1l, Grep1, Grhl1, Grhl3, Grhpr, Grik4, Grin1, Grin2c, Grina, Gripap1, Grk2, Grk3, Grk4, Grk5, Grk6, Grm6, Grm8, Grn, Grpel1, Grpel2, Grsf1,
Grwd1, Gsap, Gsdmc, Gsdmd, Gsdme, Gse1, Gsk3a, Gsk3b, Gskip, Gsn, Gspt1, Gsr, Gss, Gstcd, Gstk1, Gstm1, Gstm4, Gstm6, Gsto2, Gstt2, Gstt3, Gstz1, Gtf2a1, Gtf2a2, Gtf2b,
Gtf2e1, Gtf2e2, Gtf2f1, Gtf2f2, Gtf2h1, Gtf2h2, Gtf2h3, Gtf2h4, Gtf2h5, Gtf2i, Gtf2ird1, Gtf2ird2, Gtf3a, Gtf3c1, Gtf3c2, Gtf3c3, Gtf3c4, Gtf3c5, Gtf3c6, Gtpbp1, Gtpbp10, Gtpbp2, Gtpbp3, Gtpbp4, Gtpbp6,
Gtpbp8, Gtse1, Gtsf1, Gtsf2, Gucd1, Gucy1b2, Guf1, Guk1, Gulp1, Gusb, Gxylt1, Gyg1, Gypc, Gys1, Gzf1, Gzmb, Gzmk, H13, H1f0, H1f1, H1f10, H1f2, H1f3, H1f4, H1f5,
H1f8, H2-DMb2, H2-K1, H2-Q10, H2-T22, H2-T23, H2-T24, H2-T5, H2ac11, H2ac12, H2ac13, H2ac15, H2ac18, H2ac20, H2ac21, H2ac22, H2ac23, H2ac25, H2ac4, H2ac6, H2ac7, H2ac8, H2ax, H2az1, H2az2,
H2bc12, H2bc14, H2bc18, H2bc21, H2bc22, H2bc27, H2bc3, H2bc4, H2bc7, H2bc9, H2bl1, H3-3a, H3c1, H3c2, H4c1, Habp4, Hacd2, Hacd3, Hacd4, Hace1, Hacl1, Hacl2, Hadha, Hadhb, Hagh,
Haghl, Hal, Hamp, Hap1, Hapln2, Harbi1, Hars1, Hars2, Haspin, Hat1, Haus1, Haus2, Haus3, Haus4, Haus5, Haus6, Haus8, Havcr1, Havcr2, Hax1, Hbegf, Hbp1, Hbs1l, Hc, Hcar2,
Hccs, Hcfc1, Hcfc1r1, Hcfc2, Hcls1, Hcn3, Hcst, Hdac1, Hdac10, Hdac11, Hdac4, Hdac5, Hdac6, Hdac7, Hdc, Hddc2, Hddc3, Hdgf, Hdgfl2, Hdgfl3, Hdhd2, Hdhd3, Hdlbp, Heatr1, Heatr3,
Heatr5a, Heatr5b, Heatr6, Hebp2, Heca, Hectd1, Hectd2, Hectd3, Hecw2, Heg1, Helb, Hells, Helq, Helz, Helz2, Hemgn, Hemk1, Hemk2, Henmt1, Hepacam2, Hephl1, Herc1, Herc2, Herc3, Herc4,
Herc6, Herpud1, Herpud2, Hes1, Hes2, Hes5, Hes6, Hexa, Hexb, Hexd, Hexim1, Hexim2, Hfe, Hgd, Hgf, Hgfac, Hgh1, Hgs, Hhex, Hibadh, Hibch, Hic1, Hic2, Hif1a, Hif1an,
Hif3a, Higd1a, Higd2a, Hikeshi, Hilpda, Hinfp, Hint1, Hint2, Hint3, Hip1, Hip1r, Hipk1, Hipk2, Hipk3, Hipk4, Hira, Hirip3, Hist1h2ap, Hivep1, Hivep3, Hjurp, Hk1, Hk2, Hk3, Hlcs,
Hlf, Hltf, Hlx, Hmbox1, Hmbs, Hmcn1, Hmcn2, Hmg20a, Hmg20b, Hmgb1, Hmgb2, Hmgcl, Hmgcr, Hmgcs1, Hmgn1, Hmgn2, Hmgn3, Hmgxb3, Hmgxb4, Hmmr, Hmox1, Hmox2, Hmx2, Hnf1a, Hnf1b,
Hnrnpa0, Hnrnpa1, Hnrnpa2b1, Hnrnpa3, Hnrnpab, Hnrnpc, Hnrnpd, Hnrnpdl, Hnrnpf, Hnrnph1, Hnrnph2, Hnrnph3, Hnrnpk, Hnrnpl, Hnrnpll, Hnrnpr, Hnrnpu, Hnrnpul1, Hnrnpul2, Homer1, Homer3, Homez, Hook1, Hook2, Hoxa1,
Hoxa7, Hoxb1, Hoxb2, Hoxb4, Hoxb6, Hoxc5, Hoxd13, Hp1bp3, Hpcal1, Hpf1, Hpgds, Hpn, Hps1, Hps3, Hps4, Hps5, Hps6, Hpx, Hras, Hrh1, Hrh3, Hrh4, Hrob, Hs2st1, Hs3st1,
Hs3st3b1, Hs6st1, Hsbp1, Hscb, Hsd11b1, Hsd11b2, Hsd17b10, Hsd17b11, Hsd17b12, Hsd17b14, Hsd17b4, Hsd17b7, Hsd17b8, Hsd3b7, Hsdl2, Hsf1, Hsf2bp, Hsf4, Hsh2d, Hsp90aa1, Hsp90ab1, Hsp90b1, Hspa13, Hspa14, Hspa4,
Hspa4l, Hspa5, Hspa8, Hspa9, Hspb6, Hspb7, Hspb9, Hspbap1, Hspbp1, Hspd1, Hspe1, Hsph1, Htatip2, Htatsf1, Htr7, Htra1, Htra2, Htra4, Hunk, Hus1, Huwe1, Hvcn1, Hyal1, Hyal2, Hyal3,
Hycc1, Hycc2, Hyi, Hykk, Hyls1, Hyou1, Hypk, I0C0044D17Rik, Iah1, Iars1, Iars2, Iba57, Ibtk, Ica1, Ica1l, Icam1, Icam2, Icam5, Ice1, Ice2, Icmt, Id1, Id2, Id3, Idh1,
Idh2, Idh3a, Idh3b, Idh3g, Idi1, Idnk, Ido1, Ido2, Idua, Ier2, Ier5, Ier5l, Iffo1, Iffo2, Ifi203, Ifi204, Ifi205, Ifi207, Ifi209, Ifi213, Ifi27, Ifi30, Ifi35, Ifi47, Ifih1,
Ifit1, Ifit1bl1, Ifit1bl2, Ifit2, Ifit3b, Ifitm1, Ifitm3, Ifitm6, Ifnar1, Ifnar2, Ifne, Ifng, Ifngr1, Ifngr2, Ifnl2, Ifnlr1, Ifrd1, Ifrd2, Ift122, Ift140, Ift172, Ift20, Ift22, Ift25, Ift27,
Ift38, Ift43, Ift46, Ift52, Ift54, Ift56, Ift57, Ift70a1, Ift70a2, Ift70b, Ift74, Ift80, Ift81, Ift88, Iftap, Igbp1, Igf1r, Igf2, Igf2bp1, Igf2bp2, Igf2bp3, Igfals, Igfbp4, Igfbp7, Igflr1,
Ighmbp2, Ighv1-31, Ighv1-56, Ighv15-2, Ighv7-2, Igkc, Igkv1-132, Igkv14-111, Igkv19-93, Igkv2-112, Igkv20-101-2, Igll1, Igsf6, Igsf8, Igsf9, Igtp, Iigp1c, Ik, Ikbip, Ikbkb, Ikbke, Ikbkg, Ikzf2, Ikzf3, Ikzf4,
Ikzf5, Il10, Il10ra, Il10rb, Il11ra1, Il12a, Il12b, Il12rb1, Il12rb2, Il13ra2, Il15, Il15ra, Il16, Il17a, Il17c, Il17d, Il18bp, Il18r1, Il18rap, Il1b, Il1f9, Il1r1, Il1r2, Il1rap, Il1rl2,
Il1rn, Il20ra, Il20rb, Il21, Il21r, Il22b, Il23a, Il24, Il27, Il27ra, Il2ra, Il2rb, Il2rg, Il31, Il33, Il36a, Il3ra, Il4, Il4i1, Il4ra, Il6, Il6ra, Il6st, Il7, Il7r,
Il9, Il9r, Ildr1, Ilf2, Ilf3, Ilk, Ilkap, Ilrun, Immp1l, Immp2l, Immt, Imp3, Imp4, Impa1, Impa2, Impact, Impdh1, Impdh2, Inafm1, Inafm2, Inava, Inca1, Incenp, Ing1, Ing2,
Ing3, Ing4, Ing5, Inhca, Inip, Inka1, Ino80, Ino80b, Ino80c, Ino80d, Ino80e, Inpp1, Inpp4a, Inpp4b, Inpp5a, Inpp5b, Inpp5d, Inpp5e, Inpp5f, Inpp5k, Inppl1, Insig1, Insig2, Insl3, Insr,
Insrr, Ints1, Ints10, Ints11, Ints12, Ints13, Ints14, Ints2, Ints3, Ints4, Ints5, Ints6, Ints7, Ints8, Ints9, Intu, Invs, Ip6k1, Ip6k2, Ipcef1, Ipmk, Ipo11, Ipo13, Ipo4, Ipo5,
Ipo7, Ipo9, Ipp, Ippk, Iqank1, Iqcb1, Iqce, Iqcg, Iqch, Iqcj, Iqck, Iqgap2, Iqgap3, Iqschfp, Iqsec1, Iqsec2, Irag1, Irag2, Irak1, Irak1bp1, Irak2, Irak3, Irak4, Irf1, Irf2,
Irf2bp1, Irf2bp2, Irf2bpl, Irf3, Irf4, Irf5, Irf7, Irf8, Irf9, Irgm2, Irgq, Irs2, Isca1, Isca2, Iscu, Isg15, Isg20, Isg20l2, Isl1, Isl2, Islr2, Ism1, Ism2, Isoc1, Isoc2a,
Isoc2b, Ist1, Isy1, Isyna1, Itch, Itfg1, Itfg2, Itga1, Itga2b, Itga3, Itga4, Itga5, Itga6, Itga9, Itgal, Itgam, Itgav, Itgax, Itgb1, Itgb1bp1, Itgb1bp2, Itgb2, Itgb2l, Itgb3, Itgb3bp,
Itgb4, Itgb5, Itgb7, Itgb8, Itih5, Itk, Itm2b, Itm2c, Itpa, Itpk1, Itpka, Itpkb, Itpkc, Itpr1, Itpr2, Itpr3, Itprid2, Itprip, Itpripl1, Itpripl2, Itsn1, Itsn2, Ivd, Ivns1abp, Iws1,
Izumo1, Izumo1r, Izumo4, Jade1, Jade2, Jag1, Jagn1, Jak1, Jak2, Jak3, Jakmip1, Jaml, Jarid2, Jazf1, Jdp2, Jkamp, Jmjd1c, Jmjd4, Jmjd6, Jmjd7, Jmjd8, Josd1, Josd2, Jph3, Jpt1,
Jpt2, Jrk, Jsrp1, Jtb, Jun, Junb, Jup, Kalrn, Kank2, Kansl1, Kansl1l, Kansl2, Kansl3, Kars1, Kat14, Kat2a, Kat2b, Kat5, Kat6a, Kat6b, Kat7, Kat8, Katna1, Katnal1, Katnal2,
Katnb1, Katnbl1, Katnip, Kazald1, Kazn, Kbtbd11, Kbtbd12, Kbtbd2, Kbtbd3, Kbtbd4, Kbtbd6, Kbtbd7, Kbtbd8, Kcmf1, Kcna3, Kcnab1, Kcnab2, Kcnab3, Kcnc1, Kcnd3, Kcnh1, Kcnh2, Kcnh4, Kcnip2, Kcnip3,
Kcnip4, Kcnj10, Kcnj11, Kcnj16, Kcnj2, Kcnj5, Kcnj9, Kcnk10, Kcnk13, Kcnk6, Kcnmb4, Kcnn4, Kcnt1, Kcp, Kctd1, Kctd10, Kctd11, Kctd12, Kctd12b, Kctd13, Kctd14, Kctd18, Kctd2, Kctd20, Kctd21,
Kctd3, Kctd4, Kctd5, Kctd6, Kctd7, Kctd9, Kdelr1, Kdelr2, Kdelr3, Kdg4, Kdm1a, Kdm1b, Kdm2b, Kdm3a, Kdm3b, Kdm4a, Kdm4b, Kdm4c, Kdm4d, Kdm5a, Kdm5b, Kdm5c, Kdm5d, Kdm6a, Kdm7a,
Kdm8, Kdsr, Keap1, Khdc4, Khdrbs1, Khk, Khnyn, Khsrp, Kiaa0100, Kiaa0895, Kidins220, Kif11, Kif13a, Kif13b, Kif14, Kif15, Kif16b, Kif17, Kif18a, Kif18b, Kif19b, Kif1a, Kif1b, Kif1c, Kif20a,
Kif20b, Kif21a, Kif21b, Kif22, Kif23, Kif24, Kif26b, Kif28, Kif2a, Kif2c, Kif3a, Kif3b, Kif3c, Kif4, Kif5b, Kif5c, Kif7, Kif9, Kifap3, Kifbp, Kifc1, Kifc2, Kifc3, Kifc5b, Kin,
Kiss1r, Kit, Kiz, Klc1, Klc2, Klc3, Klc4, Klf10, Klf11, Klf13, Klf14, Klf16, Klf2, Klf3, Klf4, Klf5, Klf7, Klf9, Klhdc10, Klhdc2, Klhdc3, Klhdc4, Klhdc8b, Klhl10, Klhl11,
Klhl12, Klhl15, Klhl17, Klhl18, Klhl2, Klhl20, Klhl21, Klhl22, Klhl23, Klhl24, Klhl25, Klhl26, Klhl28, Klhl3, Klhl32, Klhl35, Klhl41, Klhl6, Klhl7, Klhl8, Klhl9, Klk1b11, Klk9, Klra1, Klra2,
Klrb1b, Klrb1c, Klrb1f, Klrc2, Klrc3, Klrd1, Klre1, Klrg1, Klri2, Klrk1, Kmo, Kmt2a, Kmt2b, Kmt2d, Kmt2e, Kmt5a, Kmt5b, Kmt5c, Knl1, Knop1, Knstrn, Kntc1, Kpna1, Kpna2, Kpna3,
Kpna4, Kpna6, Kpna7, Kpnb1, Kptn, Krabd3, Kras, Krcc1, Kremen1, Kremen2, Kri1, Krit1, Krr1, Krt15, Krt16, Krt222, Krt76, Krt83, Krt86, Krtap15-1, Krtap3-2, Krtap4-25, Krtap6-3, Krtap9-5, Krtcap2,
Krtcap3, Ksr1, Kti12, Ktn1, Kxd1, Ky, Kyat1, Kyat3, Kynu, L2hgdh, L3hypdh, L3mbtl2, L3mbtl3, Lacc1, Lactb, Lactb2, Lad1, Lag3, Lair1, Lalba, Lama5, Lamb2, Lamb3, Lamc1, Lamp1,
Lamp2, Lamtor1, Lamtor2, Lamtor3, Lamtor4, Lamtor5, Lancl2, Lao1, Lap3, Laptm4a, Laptm4b, Laptm5, Large2, Larp1, Larp1b, Larp4, Larp4b, Larp7, Lars1, Lars2, Las1l, Lasp1, Lat, Lat2, Lats1,
Lats2, Lax1, Lbh, Lbhd1, Lbp, Lbr, Lbx2, Lca5, Lca5l, Lce1c, Lce1d, Lce1m, Lck, Lclat1, Lcmt1, Lcmt2, Lcn12, Lcn9, Lcor, Lcorl, Lcp1, Lcp2, Lctl, Ldaf1, Ldah,
Ldb1, Ldha, Ldhd, Ldlr, Ldlrad3, Ldlrad4, Ldlrap1, Lef1, Lekr1, Lemd2, Lemd3, Lenep, Leng1, Leng8, Leo1, Lep, Leprot, Leprotl1, Letm1, Letm2, Letmd1, Lfng, Lgals1, Lgals3, Lgals3bp,
Lgals7, Lgals8, Lgals9, Lgalsl, Lgi4, Lhfpl2, Lhfpl4, Lhfpl6, Lhpp, Lhx1, Lhx2, Lhx5, Lhx6, Lias, Liat1, Lif, Lig1, Lig3, Lig4, Lilra6, Lilrb4a, Lilrb4b, Lima1, Limd1, Limd2,
Lime1, Limk1, Limk2, Lims1, Lin37, Lin52, Lin54, Lin7b, Lin7c, Lin9, Lingo1, Lingo2, Lins1, Lipa, Lipe, Liph, Lipt1, Lipt2, Litaf, Lix1, Lix1l, Llgl1, Llph, Lman1, Lman2,
Lman2l, Lmbr1, Lmbr1l, Lmbrd1, Lmbrd2, Lmcd1, Lmf1, Lmf2, Lmln, Lmna, Lmnb1, Lmnb2, Lmo1, Lmo2, Lmo3, Lmo4, Lmo7, Lmtk2, Lmtk3, Lnpep, Lnpk, Lnx2, Lonp1, Lonp2, Lonrf1,
Loxl1, Loxl3, Lpar1, Lpar2, Lpar5, Lpar6, Lpcat1, Lpcat2, Lpcat3, Lpcat4, Lpin1, Lpin2, Lpp, Lpxn, Lratd2, Lrba, Lrch1, Lrch3, Lrch4, Lrfn2, Lrfn3, Lrfn5, Lrguk, Lrif1, Lrig1,
Lrig2, Lrit3, Lrp1, Lrp10, Lrp11, Lrp12, Lrp4, Lrp5, Lrp6, Lrp8, Lrpprc, Lrr1, Lrrc1, Lrrc14, Lrrc18, Lrrc2, Lrrc24, Lrrc25, Lrrc27, Lrrc28, Lrrc32, Lrrc3c, Lrrc4, Lrrc40, Lrrc41,
Lrrc42, Lrrc45, Lrrc46, Lrrc47, Lrrc51, Lrrc56, Lrrc57, Lrrc59, Lrrc61, Lrrc63, Lrrc66, Lrrc71, Lrrc73, Lrrc74b, Lrrc75a, Lrrc8a, Lrrc8b, Lrrc8c, Lrrc8d, Lrrcc1, Lrrfip1, Lrrfip2, Lrriq3, Lrrk1, Lrrk2,
Lrrn2, Lrrtm2, Lrsam1, Lrtm3, Lrwd1, Lsamp, Lsg1, Lsm1, Lsm10, Lsm11, Lsm12, Lsm14a, Lsm14b, Lsm2, Lsm3, Lsm4, Lsm5, Lsm7, Lsm8, Lsp1, Lsr, Lss, Lst1, Lta, Lta4h,
Ltb, Ltbp1, Ltbp2, Ltbp4, Ltc4s, Ltf, Ltk, Ltn1, LTO1, Ltv1, Luc7l, Luc7l2, Luc7l3, Lxn, Ly6e, Ly75, Ly86, Ly9, Ly96, Lyar, Lyl1, Lyn, Lypla1, Lypla2, Lyrm1,
Lyrm2, Lyrm4, Lyrm7, Lyrm9, Lyset, Lysmd1, Lysmd2, Lysmd3, Lyst, Lyz2, Lyzl4, Lzic, Lztfl1, Lztr1, Lzts1, Lzts2, M1ap, M6pr, Mab21l3, Macf1, Macir, Maco1, Macrod2, Macroh2a1, Mad1l1,
Mad2l1, Mad2l1bp, Mad2l2, Madd, Maea, Maf, Maf1, Mafa, Mafb, Maff, Mafg, Mafk, Magea2, Mageb16, Mageb3, Maged2, Magi2, Magi3, Magoh, Magohb, Magt1, Maip1, Majin, Mak, Mak16,
Mall, Malsu1, Malt1, Mamdc4, Maml1, Maml3, Mamstr, Man1a, Man1a2, Man1b1, Man1c1, Man2a1, Man2a2, Man2b1, Man2b2, Man2c1, Manba, Manbal, Manea, Maneal, Manf, Mansc1, Maoa, Map1a, Map1b,
Map1lc3a, Map1lc3b, Map1s, Map2, Map2k1, Map2k2, Map2k3, Map2k4, Map2k5, Map2k6, Map2k7, Map3k1, Map3k10, Map3k11, Map3k12, Map3k2, Map3k20, Map3k3, Map3k4, Map3k5, Map3k6, Map3k7, Map3k8, Map3k9, Map4,
Map4k1, Map4k2, Map4k3, Map4k4, Map4k5, Map6, Map7, Map7d1, Map9, Mapda, Mapk1, Mapk11, Mapk12, Mapk13, Mapk14, Mapk1ip1, Mapk1ip1l, Mapk3, Mapk6, Mapk7, Mapk8, Mapk8ip1, Mapk8ip2, Mapk8ip3, Mapk9,
Mapkap1, Mapkapk2, Mapkapk3, Mapkapk5, Mapkbp1, Mapre1, Mapre2, Mapre3, Marchf1, Marchf10, Marchf2, Marchf3, Marchf4, Marchf5, Marchf6, Marchf7, Marchf8, Marchf9, Marcksl1, Marf1, Mark2, Mark3, Mark4, Mars1, Mars2,
Marveld1, Maskbp3, Masp1, Mast1, Mast2, Mast3, Mast4, Mastl, Mat2a, Mat2b, Matcap1, Matk, Matn3, Matr3, Mau2, Mavs, Max, Mb, Mbd2, Mbd3, Mbd3l2, Mbd4, Mbd5, Mbd6, Mbip,
Mblac2, Mbnl1, Mboat1, Mboat2, Mboat7, Mbp, Mbtd1, Mbtps1, Mbtps2, Mc5r, Mcat, Mcc, Mccc1, Mcee, Mcemp1, Mcf2l, Mcfd2, Mcl1, Mcm10, Mcm2, Mcm3, Mcm3ap, Mcm4, Mcm6, Mcm7,
Mcm8, Mcm9, Mcmbp, Mcoln1, Mcoln2, Mcoln3, Mcph1, Mcrip1, Mcrip2, Mcrs1, Mctp1, Mctp2, Mcts1, Mcu, Mcur1, Mdc1, Mdfic, Mdga1, Mdga2, Mdh1, Mdh1b, Mdh2, Mdk, Mdm2, Mdm4,
Mdn1, Mdp1, Me1, Me2, Me3, Mea1, Meaf6, Mecp2, Mecr, Med1, Med10, Med11, Med12l, Med13, Med13l, Med14, Med15, Med16, Med17, Med18, Med19, Med20, Med21, Med22, Med24,
Med25, Med26, Med27, Med28, Med29, Med31, Med4, Med6, Med7, Med8, Med9, Mef2a, Mef2c, Mef2d, Megf10, Megf11, Megf8, Megf9, Mei4, Meig1, Meikin, Meiob, Meiosin, Meis1, Memo1,
Men1, Mepce, Mertk, Mesd, Mest, Met, Metap1, Metap1d, Metap2, Metrn, Metrnl, Mettl1, Mettl13, Mettl14, Mettl15, Mettl16, Mettl18, Mettl2, Mettl21a, Mettl21c, Mettl22, Mettl23, Mettl25, Mettl25b, Mettl26,
Mettl27, Mettl28, Mettl3, Mettl4, Mettl5, Mettl8, Mettl9, Mex3a, Mex3b, Mex3c, Mfap1a, Mfap1b, Mfap3, Mfap3l, Mff, Mfhas1, Mfn1, Mfn2, Mfng, Mfsd1, Mfsd11, Mfsd12, Mfsd2a, Mfsd2b, Mfsd6,
Mfsd8, Mga, Mgarp, Mgat1, Mgat2, Mgat3, Mgat4a, Mgat4b, Mgat4c, Mgat5, Mgat5b, Mgll, Mgme1, Mgmt, Mgst1, Mgst3, Mia2, Mia3, Mib1, Mib2, Mical1, Mical2, Micall1, Micall2, Micos10,
Micos13, Micu1, Micu2, Micu3, Mid1, Mid1ip1, Mid2, Mideas, Midn, Mief1, Mief2, Mien1, Mier1, Mier2, Mier3, Mif, Mif4gd, Miga1, Miga2, Miip, Milr1, Mims1, Mims2, Mindy1, Mindy2,
Mindy3, Mindy4, Mindy4b-ps, Mink1, Minpp1, Mios, Mipep, Mipol1, Mis12, Mis18a, Mis18bp1, Misfa, Misp3, Mitd1, Mitf, Mix23, Mki67, Mkks, Mkln1, Mknk1, Mknk2, Mkrn1, Mkrn2, Mkrn2os, Mkrn3,
Mks1, Mkx, Mlec, Mlf2, Mlh1, Mlh3, Mlkl, Mllt1, Mllt10, Mllt11, Mllt3, Mllt6, Mlph, Mlst8, Mlx, Mlxip, Mlycd, Mmaa, Mmab, Mmachc, Mmadhc, Mmd, Mmel1, Mmgt1, Mmgt2,
Mmp12, Mmp13, Mmp14, Mmp16, Mmp17, Mmp19, Mmp20, Mmp23, Mmp28, Mmp9, Mms19, Mms22l, Mmut, Mn1, Mnat1, Mnd1, Mndal, Mns1, Mnt, Moap1, Mob1a, Mob1b, Mob2, Mob3a, Mob3b,
Mob3c, Mob4, Mocos, Mocs1, Mocs2, Mocs3, Mogat1, Mogat2, Mogs, Mok, Mon1a, Mon1b, Mon2, Morc2a, Morc2b, Morc3, Morf4l1, Morf4l2, Morn1, Morn2, Morn3, Morn5, Mosmo, Mospd3, Mov10

Transcription factor: Stat5b (signal transducer and activator of transcription 5B)
